Transcription factor: ZNF180 (zinc finger protein 180)
Species: Homo sapiens
Database: ChEA3, ARCHS4 co-expression library
Content: the 300 genes whose expression follows the factor's most closely across public RNA-seq samples

Co-expressed genes (300):
POLR2D, MINK1, SRSF3, NUCB1, FBXO43, PLEKHM2, GRINA, SMC3, SDF4, HELLS, NFE2L1, PRKACA, MGAT4B, ZC3H7B, PTPA, PRKCSH, INF2, RPAIN, RAB1B, MMS22L, CWF19L1, SUV39H2, ATN1, MRPL42, PDS5B,
TFE3, MORF4L1, RAB5C, CDC42BPB, INPPL1, TLE5, SBF1, N4BP2L2, MOGS, BARD1, CNOT12, CHMP4B, MAP7D1, GNB1, SMC2, FLII, ARF3, HNRNPKP4, SRSF6, NELFB, CAPN1, HDAC2, HNRNPA1L2, NCOR2, PLXNB2,
BCL2L2, RRBP1, PIP5K1C, CLSTN1, CIC, EIF4E, RO60, LIN7C, GNB2, KIF1C, BLM, LAMP1, H2AZ2, ATXN7L3, DNAJB2, TMEM259, TAOK2, CENPK, ERP29P1, WBP2, CEP76, NACC1, MAP1LC3B2, PPP1R12C, PRRC2A,
INTS1, BAG6, DVL1, ANXA11, CALM3, TLN1, GANAB, CLCN7, MARCHF6, DAB2IP, OSBPL9P4, SUMO1, ZNF585A, CD81, XRCC6P4, STMN1, OR2AQ1P, FANCL, SOX11, PPP1R9B, CENPB, STRN4, CTDNEP1, LCORL, CAPNS1,
ATP1A1, HMGN2P28, MTF2, EXPH5, P4HB, WDTC1, APP, SERTAD4BP, LMF2, RMI1, DDI2, CAPZB, MYH9, H2BW2, LRP10, UPF1, U2AF2, ARHGDIA, ATAD5, SERBP1P6, OR2W1, SCAF1, SNRNP70, EIF5AP4, H2AZ1,
TRAF7, SKI, AUNIP, MTSS2, PPP6R1, FBRS, GLMN, ZMIZ2, ZNF844, SORBS3, METTL6, CEP170B, SZRD1, PGAP6, ARFGAP1, BRCA2, BSG, MPHOSPH9, TOLLIP, BTF3L4, SEC61A1, MYO1C, HNRNPUL2-BSCL2, OGFR, GIPC1,
SLC38A10, DNAJC5, HMGB1, ITPK1, ARID2, MAPK8IP3, DVL3, LASP1, TSPAN9, ZNF865, MPRIP, VRK1, ZYX, ARHGEF2, NOMO2, KYAT3, WNK3, BCAS2, FURIN, SRP9, SH3GL1, PPIG, CENPU, MAP4, ADAM15,
NEURL4, ELK1P1, SLC4A2, LENG8, FER, CCDC138, HMGB3P6, MARCKS, HDLBP, SLC12A4, YWHAEP1, HAT1, NIBAN2, ADD1, ABR, CBR4, CHEK1, PNPLA6, CARM1, PTPN23, TUBA1A, ARHGEF11, NDST1, ZFP82, BTBD2,
CXADR, MCM10, TMED9, SDR42E1, YKT6, NBL1, CLUH, ZBTB4, UBE2NP1, GAA, SUGT1, LZTS2, RRP15, FDXACB1, ZNF100, PBX2, SCRIB, LDHB, DNM2, MYO18A, FAM117B, SH3BP5L, ANAPC2, NAE1, TMEM63B,
TIMP2, PITPNM1, RANBP17, RAN, FBXO48, FBXL19, ZNF292, LAMB2, LCOR, ECE1, ZNF253, ZFP14, BAZ2B, TMEM184B, CSNK1G2, LRP1, ZNF850, HDAC7, GINS2, ATP6V0C, CAMTA2, ZFAND3, ESRRA, PFKL, ITGB5,
NAA15, SMG5, RBBP4, MLLT1, KIF15, ISY1-RAB43, ZNF273, SBNO2, GSK3A, SELENON, TBC1D9B, ZNF93, NACA2, MIB2, ZBTB7B, DCTN1, AEBP2, ERF, ZNF891, RPS6KA4, ZNF43, RHOC, KIFC2, SF1, CBX5,
TIPIN, ABL1, H2AC20, EHBP1L1, TMX1, ZNF738, CLPTM1, TNRC18, AGPAT3, DCAF13, TRIM59, CHPF2, PXN, SLC39A7, ERCC4, PI4KA, ZNF184, LRTOMT, NFIC, REPIN1, PPP2R2A, EML3, SIRPA, NOP9, DGCR2
